GO term: trimethylamine monooxygenase activity
Species: Xenopus laevis
Database: Gene Ontology annotations
Description: Catalysis of the reaction: N,N,N-trimethylamine + NADPH + H+ + O2 = N,N,N-trimethylamine N-oxide + NADP+ + H2O.
Identifier: GO:0034899
Parent terms: is a oxidoreductase activity, acting on paired donors, with incorporation or reduction of molecular oxygen, NAD(P)H as one donor, and incorporation of one atom of oxygen
Aspect: molecular function
Evidence codes: IEA electronic annotation

Genes annotated directly (2):
- fmo2.L (flavin containing dimethylaniline monooxygenase 2 L homeolog): enables, IEA
- fmo3.L (flavin containing dimethylaniline monoxygenase 3 L homeolog): enables, IEA
